cerebellar hypoplasia
Caenorhabditis elegans, Alliance of Genome Resources disease annotations

A cerebellar disease that is characterized by a cerebellum that is smaller than usual or not completely developed.

Identifier: DOID:0070338
Synonyms: congenital cerebellar hypoplasia
Parent terms: is a cerebellar disease; is a Nervous System Malformations; is a Developmental Disabilities
Child terms with annotated genes: cerebellar hyplasia/atrophy, epilepsy, and global developmental delay (1); lissencephaly 7 with cerebellar hypoplasia (1)
Evidence codes: IEA electronic annotation

Associated genes (4):
- unc-53 (Adapter protein unc-53;Calponin-homology (CH) domain-containing protein): implicated via orthology, IEA based on Nav (Dme)
- sec-5 (Exocyst complex component 2): implicated via orthology, IEA based on EXOC2 (Hsa)
- pifk-1A (1-phosphatidylinositol 4-kinase;PhosphoInositide Four Kinase (PI-4 Kinase)): implicated via orthology, IEA based on PI4KA (Hsa)
- ints-8 (INTegrator complex Subunit homolog): implicated via orthology, IEA based on INTS8 (Hsa)

Further genes annotated to more specific terms (2):
cdk-5 lmd-3
